# gnathodiaphyseal dysplasia

Organism: Homo sapiens
Source: DISEASES (Jensen lab), knowledge channel; confidence from 1 to 5

An osteochondrodysplasia characterized by cementoosseous lesions of the jawbones, bone fragility, bowing/cortical thickening of tubular bones, and diaphyseal sclerosis of long bones that has material basis in heterozygous mutation in the ANO5 gene on chromosome 11p14.3.

Genes annotated directly (1):
- ANO5 (anoctamin 5): confidence 5, MedlinePlus

Identifier: DOID:0111533
Synonyms: GDD; gnathodiaphyseal sclerosis; Levin syndrome 2; osteogenesis imperfecta, Levin type; osteogenesis imperfecta with unusual skeletal lesions
Parent terms: is a autosomal dominant disease; is a osteogenesis imperfecta; is a Jaw Abnormalities
